Organism: Homo sapiens
Source: Harmonizome dataset GeneSigDB Published Gene Signatures
Set type: PubMedID
Association: gene-PubMedID associations by PubMedID of publication reporting gene signature
Measurement: association by data aggregation

Genes (22):
- LIPF (lipase F, gastric type)
- FAM107A (family with sequence similarity 107 member A)
- ESRRG (estrogen related receptor gamma)
- CAPN9 (calpain 9)
- GPX3 (glutathione peroxidase 3)
- HIBCH (3-hydroxyisobutyryl-CoA hydrolase)
- GHRL (ghrelin and obestatin prepropeptide)
- REP15 (RAB15 effector protein)
- SOX21 (SRY-box transcription factor 21)
- MRPL58 (mitochondrial ribosomal protein L58)
- GFRA1 (GDNF family receptor alpha 1)
- DCAF13 (DDB1 and CUL4 associated factor 13)
- KLF4 (KLF transcription factor 4)
- INHBA (inhibin subunit beta A)
- MIDN (midnolin)
- VSIG2 (V-set and immunoglobulin domain containing 2)
- PARP10 (poly(ADP-ribose) polymerase family member 10)
- SST (somatostatin)
- ACTL6A (actin like 6A)
- SERPINH1 (serpin family H member 1)
- CHGA (chromogranin A)
- THY1 (Thy-1 cell surface antigen)

Set: 18288401-Table3
Study: PMID:18288401
Link: http://genesigdb.org/genesigdb/signaturedetail.jsp?signatureId=18288401-Table3
